# WAY-389761

Organism: Homo sapiens
Source: Probes & Drugs

Targets (6):
- ALDH1A1 (aldehyde dehydrogenase 1 family member A1): biochemical pActivity 5.4
- GAA (alpha glucosidase): biochemical pActivity 4.45
- IMPA1 (inositol monophosphatase 1): biochemical pActivity 4.9
- KMT2A (lysine methyltransferase 2A): biochemical pActivity 4.4
- MAPT (microtubule associated protein tau): biochemical pActivity 4.5
- MEN1 (menin 1): biochemical pActivity 4.4
